integrator complex assembly
Gallus gallus, Gene Ontology annotations

The aggregation, arrangement and bonding together of a set of components to form the integrator complex.

Identifier: GO:0160234
Parent terms: is a protein-containing complex assembly
Aspect: biological process
Evidence codes: IEA electronic annotation

Genes annotated directly (1):
- BRAT1 (BRCA1 associated ATM activator 1): involved in, IEA
